Organism: Candida tropicalis MYA-3404
Source: Gene Ontology annotations
Aspect: biological process
Evidence codes: IEA electronic annotation

Genes annotated directly: acts upstream of or within, IEA (7):
MBP1, CDC4, CCN1, SWI4, GRR1, SWI6, CDC28

GO term: G1/S transition of mitotic cell cycle
The mitotic cell cycle transition by which a cell in G1 commits to S phase. The process begins with the build up of G1 cyclin-dependent kinase (G1 CDK), resulting in the activation of transcription of G1 cyclins. The process ends with the positive feedback of the G1 cyclins on the G1 CDK which commits the cell to S phase, in which DNA replication is initiated.
Identifier: GO:0000082
Parent terms: is a mitotic cell cycle phase transition; is a cell cycle G1/S phase transition
